Organism: Xenopus laevis
Source: Xenbase phenotype annotations

Genes whose perturbation gives this phenotype (2):
- myod1.L (myogenic differentiation 1 L homeolog): morpholino injection PMID:22954963
- myod1.S (myogenic differentiation 1 S homeolog): morpholino injection PMID:22954963

Phenotype: abnormal myocyte morphology
Any unspecified morphological anomaly of the myocyte, such as, for example, abnormal shape or colour.
Identifier: XPO:0102228
Synonyms: abnormal morphology of myocyte
